GO term: cellular response to nerve growth factor stimulus
Species: Xenopus laevis
Database: Gene Ontology annotations
Description: A process that results in a change in state or activity of a cell (in terms of movement, secretion, enzyme production, gene expression, etc.) as a result of a nerve growth factor stimulus.
Identifier: GO:1990090
Synonyms: cellular response to NGF
Parent terms: is a cellular response to growth factor stimulus; is a response to nerve growth factor
Aspect: biological process
Evidence codes: ISS sequence or structural similarity

Genes annotated directly (2):
- stmn2.L (stathmin 2 L homeolog): acts upstream of or within, ISS
- stmn2.S (stathmin 2 S homeolog): acts upstream of or within, ISS
